Organism: Homo sapiens
Source: ChEA3 tissue library, urinary
Content: genes co-expressed with the factor in samples of this tissue

Co-expressed genes (300):
FZD2, FGFR1, MEX3B, FGD1, AFF3, HOXD11, APBA2, CHST10, BCL9, FBXL7, SAMD11, TMEM131L, PLEKHG2, FAM171A2, SCARF2, BRSK1, PLCG1, MAST2, CRACD, DCLK2, TCF3, NFATC4, ADGRL1, ROR2, GDNF,
ZNF423, NLGN2, ATN1, GLI1, COL6A1, PHF13, BOC, IGF2BP2, PHF19, COL6A2, ARHGEF2, CCDC102A, LRRC4B, SPINDOC, AMPH, SYDE1, SOX12, GPR161, TTC28, ASXL1, CACHD1, ZNF516, GLI3, ILF3, FOXD1,
EMILIN3, NR2F1, HNRNPD, MEX3A, SH3RF3, EPB41L2, BCORL1, PTK7, TMEFF1, ZBTB12, NCAM1, SAP25, MAGED4B, DLG4, COLGALT2, CLIP3, EFNB3, ZMYM3, ADGRA2, NXF2B, TWIST1, MFAP2, BRD3, CHN1, GPR173,
RBFOX2, PKDCC, FSD1, DCAF15, KDM2B, ZCCHC3, DENND4B, SSBP3, SMPD4, SMO, ETV5, DBN1, HOXC4, TYMS, PIANP, HMGB2, CTB-50L17.10, MEIS1, CDON, LMNB2, SMARCD1, DENND5B, MKX, TEAD2, SKI,
CEP164, ERCC2, GNB3, CARM1, DCHS1, FZD7, SF3B4, HOXD10, CCDC136, LEF1, SPSB4, SRRT, MYO3A, SV2A, TMEM201, BAHCC1, UNK, COL26A1, LRIG1, WASF3, BRF2, RTL5, SAMD1, SMARCA4, UBAP2L,
CNTFR, ADAMTS10, HNRNPH3, SLC26A10P, AC016708.2, MTA1, DOT1L, RPSAP53, CBX2, SMG9, GPR3, KCNH2, DPYSL4, AUTS2, CDK11B, FBXO10, SAP130, FMN2, DCHS2, SDK2, TSC2, NR2F2, TMEM240, GPSM1, TGIF2,
ABL1, CAND2, ELOVL2, CNTROB, PRTFDC1, ANKRD13B, WNT5B, NXF2, XXYLT1, STMN1, CDK5RAP2, MAML1, RBM10, STOX1, SYNGAP1, HOXC5, B4GALNT4, HIC1, DVL2, SNRNP200, ZNF384, TLE1, DACT1, MLLT1, PIP5K1A,
KIF7, PKD1, MARCKSL1, SOBP, RFX1, PNMA1, CHTF18, CYTH3, HMCN1, ETV1, CACNA1G, HOXA11, TMEM39B, CASC3, FHP1, MEIS3, SSBP4, ESX1, FBN3, H1-10, GABBR1, RNF122, PTMS, USP7, DENND5A,
UNC5C, EXOSC10, STXBP1, NASP, ADGRB2, C4orf46, NCKAP5L, PELP1, PTBP1, CIC, SMARCD3, FAM193A, MOK, CLK2, PIP4K2B, ING1, ARHGAP33, EHMT2, ZCCHC14, MEIS2, CEP131, PPRC1, COL13A1, PCDHGC3, PRCC,
RCOR2, RP13-395E19.2, XRCC1, NKX6-3, ROR1, KCTD15, LRP4, SRF, NPHP4, RNF182, ATP8B2, CNIH2, NEO1, DNMT1, HNRNPA0, FANCG, TBKBP1, AC093838.4, PSRC1, IGFBPL1, ANKRD11, CDO1, C20orf96, ADAMTS7, ROBO2,
TRIM28, USP13, TBX22, FKBP10, TRO, LLGL1, RAB34, AGPAT4, TROAP, RBM14, SIX5, GRAMD1A, SLIT1, OXTR, USP42, LZTS1, DLC1, RBM24, MDK, TLE4, CCDC74B, MYH10, USP11, KHSRP, SETD1A,
CCAR2, NCOA5, ATXN7L2, SF3A2, TRIM45, TULP3, PLPPR3, PNMA5, WASF1, NT5DC2, CD248, MTCL2, KAT6B, PRELID3A, HOXC6, LDLRAD3, RECK, PKN3, TRIL, RFLNA, SART1, RADIL, FSTL1, ZBTB17, ST8SIA2

Transcription factor: GLI2 (GLI family zinc finger 2)
